# negative regulation of cell growth involved in contact inhibition

Organism: Canis lupus familiaris
Source: Gene Ontology annotations
Aspect: biological process
Evidence codes: IEA electronic annotation

The negative regulation of cell growth in response to increased cell density.

Genes annotated directly (3):
- CDHR2 (cadherin related family member 2): involved in, IEA
- LATS2 (large tumor suppressor kinase 2): involved in, IEA
- STK3 (serine/threonine kinase 3): involved in, IEA

Identifier: GO:0060243
Parent terms: is a negative regulation of cell growth; part of contact inhibition
